# coated vesicle membrane

Organism: Rattus norvegicus
Source: Gene Ontology annotations
Aspect: cellular component
Evidence codes: IDA direct assay; IEA electronic annotation; ISO sequence orthology

The lipid bilayer surrounding a coated vesicle.

Genes annotated directly (1):
- Tepsin (TEPSIN, adaptor related protein complex 4 accessory protein): located in, IDA PMID:22472443; IEA; ISO

Further genes annotated to more specific terms (115):
Copa, Copb2, Ap2m1, Vti1a, Atp6v0e2, Ap3b1, Sec23b, Sec13, Sec31a, Ston1, Atp6v1h, Ap1m1, Scap, Klhl12, Sar1a, Atp6v1e1, Cemip, Dipk2a, Epn3, Pef1, Kdelr2, Eps15, Srebf1, Pdcd6, Sgip1,
Sec16a, Ap2s1, Atp6v0d1, Ap1s3, Atp6v1f, Vma12, Uso1, Scyl1, Stx17, Ap1s2, Sar1b, Aftph, Tmed3, Copz1, Ap3b2, Sec24c, Kdelr1, Hip1, Vma21, Sec22b, Ap2a1, Atp6v0a1, Sec16b, Golga5, Dbnl,
Ap2b1, Ap1b1, Arc, Atp6v1c1, Cltc, Atp6ap1l, Ap2a2, Cltb, Gosr2, Sec23a, Mycbpap, Epn2, Atp6ap2, Cideb, Copg1, Vamp3, Sec24a, Vti1b, Necap2, Copz2, Sec24d, Atp6v0c, Atp6v1a, Hip1r, Ston2,
Syt11, Synrg, Tmed7, Ap1g2, Ap1m2, Sec31b, Rassf9, Tyrp1, Kdelr3, AABR07071244.1, Clba1, Adcy8, Srebf2, Btbd8, Epn1, Tmed2, Atp6v1d, Slc18a3, Cope, Ap1s1, Clta, Copb1, Atp6ap1, Atp6v0b, Atp6v1b2,
Sec24b, AC105531.1, Reep6, Dennd1a, Copg2, Necap1, Ap4b1, Dab2, Arcn1, Sec23ip, Nrgn, Slc30a5, Tf, Tbc1d5, Ap1g1

Identifier: GO:0030662
Parent terms: is a cytoplasmic vesicle membrane; is a bounding membrane of organelle; part of coated vesicle
Child terms with annotated genes: ER to Golgi transport vesicle membrane (30); vesicle coat (61); COPI-coated vesicle membrane (20); clathrin-coated vesicle membrane (66)
